DDI2 (Homo sapiens): relations recorded in curated interaction databases

DDI2 interacts with ADRM1 (BioGRID) [PMID 27114451]; ATXN1 (IntAct) [PMID 32814053]; BAG3 (BioGRID) [PMID 23824909]; BAG6 (BioGRID) [PMID 27114451]; BCAR1 (BioGRID) [PMID 33001583]; C1QC (BioGRID) [PMID 33961781]; CCDC6 (BioGRID) [PMID 26344197]; CCNF (BioGRID) [PMID 36114006]; CCT2 (BioGRID) [PMID 27114451]; CCT3 (BioGRID) [PMID 27114451]; CCT4 (BioGRID) [PMID 27114451]; CCT5 (BioGRID) [PMID 27114451]; CCT6A (BioGRID) [PMID 27114451]; CCT7 (BioGRID) [PMID 27114451]; CCT8 (BioGRID) [PMID 27114451]; CFTR (IntAct) [PMID 36012204]; COA7 (BioGRID) [PMID 26344197]; CPNE2 (IntAct/BioGRID) [PMID 28514442, 33961781]; CPXCR1 (BioGRID) [PMID 33961781]; CYP2B6 (BioGRID) [PMID 33961781]; DDI1 (BioGRID) [PMID 33961781]; ECPAS (BioGRID) [PMID 27114451]; EEF1A1 (BioGRID) [PMID 27114451]; EEF2 (BioGRID) [PMID 27114451]; EIF5A (BioGRID) [PMID 27114451].
DDI2 interacts with ELMOD3 (BioGRID) [PMID 33961781]; EYA4 (BioGRID) [PMID 27432908]; FAM50A (BioGRID) [PMID 35831314]; FAM81B (BioGRID) [PMID 33961781]; FASN (BioGRID) [PMID 27114451]; FOXD4L6 (BioGRID) [PMID 33961781]; GFAP (IntAct) [PMID 32814053]; H2BC9 (IntAct/BioGRID) [PMID 30021884]; HAT1 (BioGRID) [PMID 26344197]; HNF4A (BIND) [PMID 14988562]; HP1BP3 (IntAct/BioGRID) [PMID 28514442, 33961781]; HSP90AA1 (BioGRID) [PMID 27114451]; HSP90AB1 (BioGRID) [PMID 27114451]; HSPA1A (BioGRID) [PMID 27114451]; HSPA1B (BioGRID) [PMID 27114451]; HSPA7 (BioGRID) [PMID 27114451]; HSPD1 (BioGRID) [PMID 27114451]; HYPK (BioGRID) [PMID 22863883]; JAZF1 (IntAct) [PMID 35016035]; LDHAL6A (BioGRID) [PMID 33961781]; LRRC41 (IntAct/BioGRID) [PMID 30021884]; MAGEF1 (BioGRID) [PMID 33961781]; METTL14 (BioGRID) [PMID 26344197]; MOGAT2 (BioGRID) [PMID 33961781]; NAA10 (BioGRID) [PMID 22863883].
DDI2 interacts with NAA15 (BioGRID) [PMID 22863883]; NIBAN2 (BioGRID) [PMID 22863883]; NR1H3 (IntAct/BioGRID) [PMID 26186194, 28514442]; NRIP3 (IntAct/BioGRID) [PMID 28514442, 33961781]; PHGDH (BioGRID) [PMID 27114451]; PKD1L1-AS1 (IntAct/BioGRID) [PMID 28514442]; PLD2 (BioGRID) [PMID 35007762]; PRKN (BioGRID) [PMID 35256949, 35509820]; PSMA1 (BioGRID) [PMID 27114451]; PSMA2 (BioGRID) [PMID 19193609, 27114451]; PSMA3 (BioGRID) [PMID 27114451]; PSMA4 (BioGRID) [PMID 27114451]; PSMA5 (BioGRID) [PMID 27114451]; PSMA6 (BioGRID) [PMID 27114451]; PSMA7 (BioGRID) [PMID 27114451]; PSMB1 (BioGRID) [PMID 27114451]; PSMB2 (BioGRID) [PMID 27114451]; PSMB3 (BioGRID) [PMID 27114451]; PSMB4 (BioGRID) [PMID 27114451]; PSMB5 (BioGRID) [PMID 27114451, 35358511]; PSMB6 (BioGRID) [PMID 27114451]; PSMB7 (BioGRID) [PMID 27114451]; PSMC1 (BioGRID) [PMID 27114451]; PSMC2 (BioGRID) [PMID 27114451]; PSMC3 (BioGRID) [PMID 27114451].
DDI2 interacts with PSMC4 (BioGRID) [PMID 27114451]; PSMC5 (BioGRID) [PMID 27114451, 35358511]; PSMC6 (BioGRID) [PMID 27114451]; PSMD1 (BioGRID) [PMID 27114451]; PSMD10 (BioGRID) [PMID 27114451]; PSMD11 (BioGRID) [PMID 27114451]; PSMD12 (BioGRID) [PMID 27114451]; PSMD13 (BioGRID) [PMID 27114451]; PSMD14 (BioGRID) [PMID 27114451, 35358511]; PSMD2 (BioGRID) [PMID 27114451]; PSMD3 (BioGRID) [PMID 27114451]; PSMD4 (BioGRID) [PMID 27114451]; PSMD6 (BioGRID) [PMID 27114451]; PSMD7 (BioGRID) [PMID 27114451]; PSMD8 (BioGRID) [PMID 27114451]; RAD23B (IntAct/BioGRID) [PMID 27114451, 28514442, 33961781]; RANBP1 (BioGRID) [PMID 27114451]; RANGAP1 (BioGRID) [PMID 27114451]; RDH5 (IntAct/BioGRID) [PMID 26186194, 28514442, 33961781]; RNF123 (BioGRID) [PMID 29676528]; RNF166 (BioGRID) [PMID 33961781]; RUVBL2 (BioGRID) [PMID 27114451]; SEM1 (BioGRID) [PMID 35358511]; SLC25A23 (BioGRID) [PMID 33961781]; SUV39H1 (IntAct/BioGRID) [PMID 28514442, 33961781].
DDI2 interacts with SUZ12 (IntAct) [PMID 35016035]; TARDBP (IntAct) [PMID 32814053]; TLN2 (BioGRID) [PMID 26344197]; TOM1 (BioGRID) [PMID 26344197]; TP53 (BioGRID) [PMID 32807901]; TRIM67 (BioGRID) [PMID 36215168]; TRMT6 (BioGRID) [PMID 26344197]; TSGA10IP (BioGRID) [PMID 33961781]; TTC4 (BioGRID) [PMID 26344197]; TXN (BioGRID) [PMID 27114451]; TXNL1 (BioGRID) [PMID 27114451]; UBC (BioGRID) [PMID 28190767, 35358511]; UBE3A (BioGRID) [PMID 35358511]; UBE3C (BioGRID) [PMID 27114451]; UBL4A (IntAct/BioGRID) [PMID 30021884]; UBQLN2 (BioGRID) [PMID 33277362]; UCHL5 (BioGRID) [PMID 27114451, 34761751]; USP14 (BioGRID) [PMID 27114451]; USP47 (BioGRID) [PMID 33961781]; VIRMA (BioGRID) [PMID 29507755]; VPS26A (BioGRID) [PMID 22863883]; ZDHHC1 (IntAct/BioGRID) [PMID 28514442, 33961781]; ZG16B (IntAct/BioGRID) [PMID 28514442, 33961781]; ZNF577 (BioGRID) [PMID 33961781]; ZRANB1 (BioGRID) [PMID 35944360].